Organism: Homo sapiens
Source: MSigDB 2026.2.Hs, Human Phenotype Ontology

Members (52):
ADSS1, ANO5, ANXA11, ARHGAP19, ATP2A2, BAG3, CACNA1S, CAPN3, CFL2, COA8, COL6A1, CRPPA, DARS2, DNAJB6, DTNA, FKRP, FKTN, FLAD1, FLNC, FXR1, GIPC1, GNE, GYS1, HMGCS1, HNRNPA1,
HNRNPA2B1, HSPB8, ITGA7, KCNE3, LMOD3, MEGF10, MYH14, MYOT, NEB, PABPN1, PMP2, PNPLA2, POGLUT1, POMT1, POPDC3, RILPL1, RNF31, RTN2, SCN4A, SECISBP2, SMPX, STAC3, TNNC2, TRIM63, TTN,
TUBA4A, VCP

Gene list: HP_FATTY_REPLACEMENT_OF_SKELETAL_MUSCLE
Fatty replacement of skeletal muscle. Muscle fibers degeneration resulting in fatty replacement of skeletal muscle fibers [https://orcid.org/0000-0001-9046-3540, https://orcid.org/0000-0002-0736-9199]
Exact source: HP:0012548
